middle ear cancer
Homo sapiens, Harmonizome dataset DISEASES Text-mining Gene-Disease Association Evidence Scores

An auditory system cancer that is located_in the middle ear. (Human Disease Ontology, DOID_5099)

Set type: disease
Association: gene-disease associations from automated text-mining of biomedical literature
Measurement: association by text-mining

Genes (20):
CHGA, ENO2, PPY, RECK, GCG, SYP, PYY, MMP9, LYZ, PDYN, CCK, MIF, MKI67, NTS, GRP, ZNF135, NPY, B3GAT1, NCAM1, POMC
